Organism: Rattus norvegicus
Source: Rat Genome Database disease ontology annotations
Evidence codes: ISO sequence orthology

Genes annotated directly (2):
- Rtel1 (regulator of telomere elongation helicase 1): ISO from OMIM; ISO from ClinVar PMID:16199547
- Tert (telomerase reverse transcriptase): ISO from ClinVar PMID:25741868

Disease: autosomal recessive dyskeratosis congenita 5
A dyskeratosis congenita that has material basis in an autosomal recessive mutation of the RTEL1 gene on chromosome 20q13.33.
Identifier: DOID:0070022
Synonyms: DKCB5
Parent terms: is a Autosomal Recessive Dyskeratosis Congenita
